Organism: Homo sapiens
Source: Enrichr library GeDiPNet 2023
Set type: genes associated with a disease
Resource: http://gedipnet.bicnirrh.res.in/

Genes (221):
ALDH1A3, ALDH6A1, ALX1, ALX3, ALX4, ARHGAP31, ARVCF, ATOH7, B3GALNT2, B4GAT1, B9D1, B9D2, BCOR, BEST1, BMP4, BRCA1, BRCA2, BRIP1, BUB1, BUB1B, BUB3, C12orf57, CC2D2A, CENPF, CEP120,
CEP290, CEP55, CEP57, CHD7, COL4A1, COMT, COX7B, CRB1, CRPPA, CRYGC, CSPP1, CTDP1, DACT1, DAG1, DLL4, DOCK6, DONSON, DPYD, DYRK1A, EBP, EOGT, ERCC1, ERCC2, ERCC3, ERCC4,
ERCC5, ERCC6, ESCO2, FAM111A, FANCA, FANCB, FANCC, FANCD2, FANCE, FANCF, FANCG, FANCI, FANCL, FANCM, FFAR4, FGF3, FGFR1, FIG4, FKRP, FKTN, FOXE3, FOXL2, FRAS1, FREM1, FREM2,
GDF3, GDF6, GJA1, GLI2, GLI3, GMPPB, GP1BB, GRIP1, GTF2E2, GTF2H5, HCCS, HDAC6, HIRA, HMGB3, HMX1, HRAS, HYLS1, IKBKG, INTU, JMJD1C, KIF11, KIF14, KIF7, KMT2A, KMT2D,
KRAS, LARGE1, LRP5, MAB21L2, MAD2L2, MAGEL2, MAPRE2, MBTPS2, MFRP, MITF, MKS1, MPLKIP, MYRF, NAA10, NDP, NDUFB11, NHS, NOTCH1, NRAS, OCRL, OSGEP, OTX2, PALB2, PAX2, PAX6,
PDE6D, PEX6, PEX7, PHGDH, PHYH, PIEZO2, PIGN, PIK3CA, PITX3, PLK4, POLR1C, POLR1D, POMGNT1, POMGNT2, POMK, POMT1, POMT2, PORCN, PPP2R1A, PRSS56, PTCH1, PTCH2, PUF60, RAB18, RAB3GAP1,
RAB3GAP2, RAD51, RAD51C, RARB, RAX, RB1, RBBP8, RBP4, RBPJ, RECQL4, RFWD3, RNF113A, RPGRIP1, RPGRIP1L, RREB1, RSPO2, RTTN, RXYLT1, SALL1, SALL4, SEC24C, SEMA3E, SETD5, SH2B1, SHH,
SIN3A, SIX3, SIX6, SLC25A24, SLX4, SMCHD1, SMG9, SMO, SMOC1, SOX2, STRA6, SUFU, SYCE1, TBC1D20, TBL1XR1, TBR1, TBX1, TBX15, TCOF1, TCTN2, TENM3, TFAP2A, TMEM107, TMEM216, TMEM231,
TMEM237, TMEM67, TMEM98, TRIP13, TUBB, TUBGCP4, TUBGCP6, UBE2T, UFD1, VAC14, VAX1, VPS13B, VSX2, WDPCP, WDR73, WNT3, WNT7B, XRCC2, XYLT2, YAP1, ZEB2

Gene list: Microphthalmos
